Organism: Mus musculus
Source: Rat Genome Database disease ontology annotations
Evidence codes: IEP expression pattern; IMP mutant phenotype; ISO sequence orthology

Genes annotated directly (20):
- Tnf (tumor necrosis factor): ISO PMID:14613268
- Zdhhc13 (zinc finger, DHHC domain containing 13): ISO from CTD PMID:20548961
- Serpine1 (serine (or cysteine) peptidase inhibitor, clade E, member 1): susceptibility, ISO PMID:23052617
- Gnb4 (guanine nucleotide binding protein (G protein), beta 4): ISO from ClinVar PMID:25741868
- Ttr (transthyretin): ISO from ClinVar PMID:10211412; ISO PMID:15536615; ISO from CTD PMID:25595224
- Apcs (amyloid P component, serum): IMP PMID:12015594
- Saa1 (serum amyloid A 1): ISO from ClinVar PMID:28492532
- Ache (acetylcholinesterase): ISO from CTD PMID:23047022
- Gars1 (glycyl-tRNA synthetase 1): ISO from ClinVar PMID:25741868
- Apoe (apolipoprotein E): ISO from CTD PMID:15993987
- Tnfrsf1a (tumor necrosis factor receptor superfamily, member 1a): ISO PMID:14613268
- Rapgef3 (Rap guanine nucleotide exchange factor (GEF) 3): IEP PMID:24721545
- Trem1 (triggering receptor expressed on myeloid cells 1): ISO PMID:31474164
- Psen1 (presenilin 1): ISO from CTD PMID:23541064
- Cacna1c (calcium channel, voltage-dependent, L type, alpha 1C subunit): ISO from ClinVar PMID:25741868
- Got1 (glutamic-oxaloacetic transaminase 1, soluble): treatment, ISO PMID:28390893
- Adipoq (adiponectin, C1Q and collagen domain containing): ISO PMID:22935190
- Csf1 (colony stimulating factor 1 (macrophage)): ISO PMID:12038073
- Tmpo (thymopoietin): ISO from ClinVar PMID:23861362
- App (amyloid beta precursor protein): ISO from CTD PMID:23541064

Further genes annotated to more specific terms (30):
- Clu (clusterin)
- Aoc3 (amine oxidase, copper containing 3)
- Itm2b (integral membrane protein 2B)
- Fga (fibrinogen alpha chain)
- Il1rn (interleukin 1 receptor antagonist)
- Mmp3 (matrix metallopeptidase 3)
- Olr1 (oxidized low density lipoprotein (lectin-like) receptor 1)
- Dusp1 (dual specificity phosphatase 1)
- Ret (ret proto-oncogene)
- F10 (coagulation factor X)
- Mme (membrane metallo endopeptidase)
- Gsn (gelsolin)
- Pola1 (polymerase (DNA directed), alpha 1)
- Osmr (oncostatin M receptor)
- Tgfbi (transforming growth factor, beta induced)
- Mmp2 (matrix metallopeptidase 2)
- Cst3 (cystatin C)
- Lyz2 (lysozyme 2)
- Il31ra (interleukin 31 receptor A)
- Nlrp3 (NLR family, pyrin domain containing 3)
- Apoa1 (apolipoprotein A-I)
- Tacstd2 (tumor-associated calcium signal transducer 2)
- Ccr1 (C-C motif chemokine receptor 1)
- F2 (coagulation factor II)
- Gpnmb (glycoprotein (transmembrane) nmb)
- Cfhr1 (complement factor H-related 1)
- Mmp1a (matrix metallopeptidase 1a (interstitial collagenase))
- Mmp1b (matrix metallopeptidase 1b (interstitial collagenase))
- Aqp4 (aquaporin 4)
- Pkp2 (plakophilin 2)

Disease: amyloidosis
A disease of metabolism that is characterized by extracellular tissue deposition of mis-folded amyloid fibrils built up by twisted protofilaments, deposited in the spaces between the cells of vital organs, causing disruption of organ tissue structure and function. These deposits may result in a wide range of clinical manifestations depending upon their type, location, and the amount of deposition.
Identifier: DOID:9120
Synonyms: amyloid disease; amyloidoses
Parent terms: is a Proteostasis Deficiencies
Child terms with annotated genes: Muckle-Wells syndrome (2); immunoglobulin light chain amyloidosis (4); cardiac amyloidosis (2); Familial Amyloidosis (21); Amyloid Neuropathies (12); amyloidoma (4); cerebral amyloid angiopathy (12)
